Organism: Rattus norvegicus
Source: Rat Genome Database disease ontology annotations
Evidence codes: IEP expression pattern; ISO sequence orthology

Genes annotated directly (6):
- Igf1 (insulin-like growth factor 1): disease progression, IEP PMID:22758598
- Igfbp3 (insulin-like growth factor binding protein 3): IEP PMID:22758598
- Meis2 (Meis homeobox 2): ISO from ClinVar PMID:25741868
- Igf1r (insulin-like growth factor 1 receptor): IEP PMID:22758598
- Chd3 (chromodomain helicase DNA binding protein 3): ISO from ClinVar PMID:25741868
- Nr3c1 (nuclear receptor subfamily 3, group C, member 1): IEP PMID:21751079

Further genes annotated to more specific terms (1):
Asxl3

Disease: Malocclusion
Such malposition and contact of the maxillary and mandibular teeth as to interfere with the highest efficiency during the excursive movements of the jaw that are essential for mastication. (Jablonski, Illustrated Dictionary of Dentistry, 1982)
Identifier: DOID:9000121
Synonyms: Angle's Classification; Angle Classification; Angles Classification; Cross Bite; Crossbite; Cross Bites
Parent terms: is a tooth disease
Child terms with annotated genes: Malocclusion, Angle Class II (1)
